Compound: ALDOSTERONE
Species: Homo sapiens
Database: DSigDB
Evidence: PubChem bioassay activity

Targets (15):
- RORB (RAR related orphan receptor B)
- NR2C1 (nuclear receptor subfamily 2 group C member 1)
- ESRRG (estrogen related receptor gamma)
- RXRA (retinoid X receptor alpha)
- NR4A2 (nuclear receptor subfamily 4 group A member 2)
- AR (androgen receptor): Potency 15.8489 uM
- NR1D1 (nuclear receptor subfamily 1 group D member 1)
- PGR (progesterone receptor)
- RORC (RAR related orphan receptor C)
- PPARA (peroxisome proliferator activated receptor alpha)
- NR5A2 (nuclear receptor subfamily 5 group A member 2)
- NR3C2 (nuclear receptor subfamily 3 group C member 2)
- NR3C1 (nuclear receptor subfamily 3 group C member 1)
- HNF4G (hepatocyte nuclear factor 4 gamma)
- NR5A1 (nuclear receptor subfamily 5 group A member 1)
